LRRC14B (Homo sapiens): relations recorded in curated interaction databases

LRRC14B interacts with ELOC (BioGRID) [PMID 33961781]; HSPA8 (BioGRID) [PMID 33961781]; LETM1 (BioGRID) [PMID 33961781]; MAP4K5 (BioGRID) [PMID 32640226].